Organism: Arabidopsis thaliana
Source: AGRIS AtRegNet

Confirmed direct targets, PMID 25533953 (16):
- ATCAD4 (GroES-like zinc-binding alcohol dehydrogenase family protein)
- AT4G27435 (fiber (DUF1218))
- MYB46 (myb domain protein 46)
- CCoAOMT1 (S-adenosyl-L-methionine-dependent methyltransferases superfamily protein)
- AT5G60720 (electron transporter, putative (Protein of unknown function, DUF547))
- BGLU46 (beta glucosidase 46)
- VND7 (vascular related NAC-domain protein 7)
- PHV (Homeobox-leucine zipper family protein / lipid-binding START domain-containing protein)
- REV (Homeobox-leucine zipper family protein / lipid-binding START domain-containing protein)
- IRX9 (Nucleotide-diphospho-sugar transferases superfamily protein)
- BLH3 (BEL1-like homeodomain 3)
- PHB (Homeobox-leucine zipper family protein / lipid-binding START domain-containing protein)
- PGSIP3 (plant glycogenin-like starch initiation protein 3)
- HCT (hydroxycinnamoyl-CoA shikimate/quinate hydroxycinnamoyl transferase)
- CYP98A3 (cytochrome P450, family 98, subfamily A, polypeptide 3)
- 4CL1 (4-coumarate:CoA ligase 1)

Transcription factor: NAC102 (AT5G63790)
